Set: negative regulation of cell death (GO:0060548)
Species: Caenorhabditis elegans
Database: WormEnrichr library GO Biological Process GeneRIF
Set type: genes linked to the term through PubMed papers that mention both

Genes (21):
- dapk-1 (Death-associated protein kinase dapk-1;non-specific serine/threonine protein kinase)
- ced-3 (Cell death protein 3 subunit p17)
- mtm-1 (Phosphatidylinositol-3,5-bisphosphate 3-phosphatase mtm-1)
- daf-16 (Forkhead box protein O)
- egl-1 (Programmed cell death activator egl-1)
- gld-1 (Female germline-specific tumor suppressor gld-1)
- ced-5 (Dedicator of cytokinesis protein 1)
- mir-34 (ncRNA)
- fsn-1 (F-box/SPRY domain-containing protein 1)
- sacy-1 (RNA helicase)
- gck-1 (Germinal center kinase 1;non-specific serine/threonine protein kinase)
- ced-12 (Cell death abnormality protein 12)
- ced-4 (Cell death protein 4)
- ced-9 (Apoptosis regulator ced-9)
- lipl-4 (Lipase lipl-4)
- wip-1 (WH2 domain-containing protein)
- lst-4 (PX domain-containing protein;Sorting nexin lst-4)
- cep-1 (Transcription factor cep-1)
- pinn-1 (Peptidyl-prolyl cis-trans isomerase)
- mpk-1 (Mitogen-activated protein kinase mpk-1)
- sydn-1 (Synaptic defective enhancer 1)
